Disease: congenital myopathy 13
Species: Mus musculus
Database: Alliance of Genome Resources disease annotations
Description: A congenital myopathy that is characterized by congenital weakness, arthrogryposis, cleft palate, ptosis, myopathic facies, short stature, kykphoscoliosis, talipes deformities and susceptibility to malignant hyperthermia provoked by anesthesia and that has material basis in homozygous mutation in the STAC3 gene on chromosome 12q13.
Identifier: DOID:0060346
Synonyms: Bailey-Bloch congenital myopathy; Baily-Bloch congenital myopathy; CMYO13; CMYP13; congenital myopathy cleft palate and malignant hyperthermia; congenital myopathy, with cleft palate and malignant hyperthermia
Parent terms: is a autosomal recessive disease; is a congenital myopathy; is a cleft palate; is a malignant hyperthermia
Evidence codes: IEA electronic annotation

Associated genes (1):
- Stac3 (SH3 and cysteine rich domain 3): implicated via orthology, IEA based on STAC3 (Hsa), stac3 (Dre)
